Organism: Candida albicans SC5314
Source: Gene Ontology annotations
Aspect: cellular component
Evidence codes: IBA biological aspect of ancestor; IEA electronic annotation

Genes annotated directly (3):
- ARC18 (Arc18p): located in, IEA
- SPA2 (Spa2p): is active in, IBA
- TPM2 (tropomyosin): is active in, IBA

Further genes annotated to more specific terms (27):
BNR1, RVS167, INT1, CDC3, RGD1, MLC1, CDC12, TPD3, COF1, CST20, BNI1, CDC14, GSC1, IQG1, DBF2, CDC42, CRN1, ACT1, SAC6, CMP1, HOF1, CAALFM_C106700WA, MYO1, CDC10, RGA2,
BMH1, SEC8

GO term: actomyosin contractile ring
A cytoskeletal structure composed of actin filaments and myosin that forms beneath the plasma membrane of many cells, including animal cells and yeast cells, in a plane perpendicular to the axis of the spindle, i.e. the cell division plane. In animal cells, the contractile ring is located at the cleavage furrow. In budding fungal cells, e.g. mitotic S. cerevisiae cells, the contractile ring forms at the mother-bud neck before mitosis.
Identifier: GO:0005826
Synonyms: CAR; contractile actomyosin ring
Parent terms: is a contractile ring; part of cortical actin cytoskeleton; part of cell division site
Child terms with annotated genes: mitotic actomyosin contractile ring (28)
